mitochondrial transcription
Rattus norvegicus, Gene Ontology annotations

The synthesis of RNA from a mitochondrial DNA template, usually by a specific mitochondrial RNA polymerase.

Identifier: GO:0006390
Synonyms: transcription from mitochondrial promoter
Parent terms: is a mitochondrial RNA metabolic process; is a DNA-templated transcription; part of mitochondrial gene expression
Child terms with annotated genes: transcription initiation at mitochondrial promoter (4); transcription elongation by mitochondrial RNA polymerase (1); termination of mitochondrial transcription (2)
Aspect: biological process
Evidence codes: IEA electronic annotation; ISO sequence orthology

Genes annotated directly (2):
- Slc25a33 (solute carrier family 25 member 33): involved in, ISO
- Twnk (twinkle mtDNA helicase): involved in, ISO

Genes annotated directly: involved in, IEA; ISO (5):
- Polrmt (RNA polymerase mitochondrial)
- Mrpl12 (mitochondrial ribosomal protein L12)
- Foxo3 (forkhead box O3)
- Tfb2m (transcription factor B2, mitochondrial)
- Tfam (transcription factor A, mitochondrial)

Further genes annotated to more specific terms (4):
Mterf2, Tefm, Tfb1m, Mterf1
